Organism: Arabidopsis thaliana
Source: Plant Cistrome DAP-seq (O'Malley et al. 2016)
Assay: DAP-seq on PCR-amplified, unmethylated leaf genomic DNA
Peaks: 1466
Target rule: peak summit from 1,000 bp upstream to 200 bp downstream of the gene start

Genes with a peak near their start (395):
GLN1;5, AT2G01010, AT3G20510, AT1G71210, GTE2, AT3G01930, AT5G23280, MSL3, GLR5, AT5G66770, Iqd4, ENDO2, AT3G29050, AT1G66290, AT3G12150, AT5G26790, CSDP1, PS1, AT5G40500, BBX16, XIH, AXL, EXO70H4, AT1G52790, GRP5,
AT4G35320, AT3G01690, AT3G61010, RABA1f, AT5G28040, AT5G37570, TIR1, AT3G11890, AT2G45685, UBC25, AT1G19115, AT1G64590, AT4G23970, EMB1444, AT1G30690, AT5G44000, OPT3, AT5G20670, OFP5, CST, AT3G28560, AT3G49900, AT3G08762, AT3G61826, AtCaN2,
AT5G10340, AT2G47370, CHR42, GER3, DCP1, ARP4, AT5G57010, AT5G40060, AT3G01400, FLA17, FDH, AT2G41550, AT5G18710, AT2G42370, XRN3, ICK1, AT1G74545, VDAC4, MYB11, RLP42, RPS15, AT3G12190, AT1G09730, AT3G13190, AT3G46430,
LBD41, AT1G75530, AT2G36770, AT1G28910, AT1G67580, AT4G09110, AT5G25430, AT5G16990, PS2, bbx23, CSLC5, RBP47B, AT1G12190, MIR167c, CYP98A9, AT5G21280, AT1G75650, LEA4-5, AT4G19070, AT1G05660, MIR168b, HAI2, KEA3, AT1G20500, EXT10,
PHYA, SUVH7, AT5G63905, PPR336, AT5G57760, CWINV5, EFS, AT4G29850, AT5G13880, AT5G14130, LTP6, AT3G58340, AT1G05650, AT1G54290, KT2/3, UGT85A5, FBH3, AT1G67365, AT2G11015, AR781, LHY, AT4G34220, EBS1, ECA2, MBD4,
ASE3, AT2G42425, AT5G49138, cpHsc70-1, AT1G63250, AT1G75640, VMA10, UGT78D3, FAH1, AT1G78910, AT5G08580, PROPEP3, AT3G15720, AT1G29680, ATGSTF13, AT5G14770, CRK22, AT4G06490, AT4G35720, AT1G67910, AT3G13228, AT5G50915, MYB86, BBX14, AT5G46770,
AT1G13470, SPL12, JAZ1, DFL2, TTR1, AT3G57810, AT1G65560, AT1G75717, PAP1, AT2G46250, AT1G61880, CMPG2, KTF1, AT4G27810, AT5G55270, AT2G34655, GBF3, TPS03, AT5G63180, PORB, OFP16, AT3G23600, EEL, FTA, AT3G50800,
AT1G12760, AT4G09420, AT2G10450, AT5G15420, AT1G26580, AT2G04300, AT2G21210, CYP705A18, AT3G62060, MPK15, AT1G73890, AT1G61100, LIG1, MIR405a, AT2G13272, AT3G29791, LBD4, AT1G06002, AT3G17640, SDH2-3, BHLH32, ADF5, AT4G38950, AT1G54300, AT3G50350,
AT3G12540, MEE50, SUS6, EXL3, AT1G13920, AT1G60340, AT3G61360, AT4G23950, AT5G18840, AT5G03944, PHB1, MYB87, AT1G64140, TT8, AT1G10585, BBX28, AT3G21352, AT4G21930, COL4, AT5G44760, AT3G16880, bHLH34, FdC2, AT1G68780, AT2G15280,
CYP89A9, AT1G65870, AT1G06149, RBL6, TH1, NSP5, AT4G18900, SBE2.2, SYN1, AT5G52810, U49.1, CRU2, AT4G28240, AT5G41050, AT4G17245, AT3G15578, AT4G00905, AT2G34360, AT5G15430, AT2G08986, SPPL2, SAUR15, iqd2, SEX4, AT1G73380,
GRF5, ATHSP22.0, EMB1674, AT2G47380, FH6, AT4G09965, AT1G58602, AT3G23900, AT1G76480, UCP3, SGB1, AT3G13226, AT2G43960, AT5G44330, PORA, AT2G41231, AT5G02570, BBX9, AT4G08250, AT-HSFB2B, PIL6, AT4G36420, ECA3, AT5G59020, AT2G14810,
AT3G59460, AO1, AT5G20430, AT5G18030, AT4G17480, CYP72A10, HHP4, AT3G56060, IAA8, RLP39, MLO13, AT2G42365, AT2G01130, AT3G22250, AT5G43190, AT5G40050, AT2G31271, SSL4, AT4G11870, PANB2, AT3G12685, NAC024, AT1G28900, AT1G05510, TPR3,
AT1G69030, RAP2.1, AT4G33960, AT4G22470, AT2G01023, AT4G31441, PP2CA, AT2G17760, AT1G21380, AT1G20890, AT4G35335, AT5G61170, AT3G29095, TPPH, PAP17, AT4G17240, AT5G58412, AT5G09620, AT3G42660, AT5G41060, KNAT4, AT1G31319, CYP71B36, Fes1B, CAF2,
PERK5, AT4G01130, CDT1B, AT4G12050, FMO GS-OX1, UPL6, AT4G08035, AT3G32940, NPY2, AT5G37960, AT1G73900, CRN, AT2G42750, U60.1F, AT5G58510, AT3G04000, FBS4, GBF2, AT1G10580, AT2G42140, AT3G01880, AT5G45060, AT3G24518, SPL1, AT2G37930,
AT3G60380, ATERDJ3B, DRT100, AT2G44230, AT1G07210, ARP4A, AT2G16586, AT2G07213, HY5, AT5G41660, AT5G10110, TPS10, SNRK2.1, AT1G29070, AT3G23480, TNO1, AT4G24170, AT3G17720, AT2G32650, ESL1, AT3G13740, AT1G62981, AT4G09970, VND7, AT5G44320,
AT1G53820, AT3G13898, AT5G23700, AT2G44660, AT5G55565, AT5G58520, AT4G36032, AGP15, AT1G60420, AT4G38840, AT3G63445, AT1G52800, AT1G06330, AGL43, AT3G23750, AT3G61930, AT1G64142, AT5G05480, AT5G56240, AT1G67510

Regulon: TCP3 binding targets
Family: TCP
Product: TEOSINTE BRANCHED 1, cycloidea and PCF transcription factor 3
GEO sample: GSM1925660
